Organism: Rattus norvegicus
Source: Rat Genome Database disease ontology annotations
Evidence codes: ISO sequence orthology

Genes annotated directly (1):
- Lrp1 (LDL receptor related protein 1): ISO from OMIM; ISO from ClinVar PMID:25741868

Disease: Developmental Dysplasia of the Hip 3
A disease characterized by an acetabulum with significantly decreased volume, which increases local stress on the articular surface and causes instability of the hip joint, with pain, disability, and eventually osteoarthritis of the joint. Caused by heterozygous mutation in the LRP1 gene on chromosome 12q13.
Identifier: DOID:9008735
Synonyms: DDH3
Parent terms: is a developmental dysplasia of the hip
